Set: Transaminase Activity (GO:0008483)
Species: Homo sapiens
Database: Enrichr library GO Molecular Function 2026
Set type: genes annotated to a Gene Ontology molecular function
Resource: http://www.geneontology.org/

Genes (11):
- KYAT3 (kynurenine aminotransferase 3)
- PSAT1 (phosphoserine aminotransferase 1)
- OAT (ornithine aminotransferase)
- AGXT2 (alanine--glyoxylate aminotransferase 2)
- ACCS (1-aminocyclopropane-1-carboxylate synthase homolog (inactive))
- KYAT1 (kynurenine aminotransferase 1)
- AADAT (aminoadipate aminotransferase)
- AGXT (alanine--glyoxylate aminotransferase)
- GOT1 (glutamic-oxaloacetic transaminase 1)
- ABAT (4-aminobutyrate aminotransferase)
- ACCSL (1-aminocyclopropane-1-carboxylate synthase homolog (inactive) like)
